FAD transmembrane transport
Aspergillus nidulans FGSC A4, Gene Ontology annotations

The process in which flavin-adenine dinucleotide (FAD) is transported across a membrane. FAD forms the coenzyme of the prosthetic group of various flavoprotein oxidoreductase enzymes, in which it functions as an electron acceptor by being reversibly converted to its reduced form.

Identifier: GO:0035350
Synonyms: FAD membrane transport
Parent terms: is a FAD transport; is a nucleotide transmembrane transport
Aspect: biological process
Evidence codes: IEA electronic annotation

Genes annotated directly (3):
- pmp47 (putative peroxisomal membrane protein Pmp47): involved in, IEA
- ANIA_01950 (transient receptor potential ion channel family protein): involved in, IEA
- ANIA_10823 (putative mitochondrial folate carrier protein Flx1): involved in, IEA
